microtubule motor activity
Schizosaccharomyces pombe, Gene Ontology annotations

A motor activity that generates movement along a microtubule, driven by ATP hydrolysis.

Identifier: GO:0003777
Synonyms: ATP-dependent microtubule motor activity
Parent terms: is a cytoskeletal motor activity; is a polypeptide conformation or assembly isomerase activity; is a ATP-dependent activity
Child terms with annotated genes: minus-end-directed microtubule motor activity (4); plus-end-directed microtubule motor activity (6)
Aspect: molecular function
Evidence codes: IBA biological aspect of ancestor; IDA direct assay; IEA electronic annotation; IMP mutant phenotype

Genes annotated directly (5):
- klp8 (kinesin-like protein Klp8): enables, IEA; IBA
- klp2 (kinesin-14 family minus-end directed microtubule motor Klp2): enables, IEA; IBA
- cut7 (kinesin-5 family plus-end directed microtubule motor, bimC subfamily Cut7): enables, IDA PMID:30659798; IEA
- klp9 (kinesin-6 family microtubule motor protein Klp9): enables, IMP (part of mitotic spindle elongation (spindle phase three)) PMID:19686686; IEA; IBA
- pkl1 (kinesin-14 family minus-end directed microtubule motor Pkl1): enables, IDA PMID:8898367; IEA; IBA

Genes annotated directly: enables, IEA (4):
- klp3 (kinesin-like protein Klp3)
- klp5 (kinesin-8 family plus-end directed microtubule motor Klp5)
- klp6 (kinesin-8 family plus-end directed microtubule motor Klp6)
- tea2 (kinesin family plus-end directed microtubule motor Tea2)

Further genes annotated to more specific terms (1):
dhc1
